microRNA set: CCDC126
Species: Homo sapiens
Database: miEAA, NPInter mature

microRNAs (13):
hsa-miR-130b-3p hsa-miR-29b-2-5p hsa-miR-155-3p hsa-miR-6835-3p hsa-miR-301b-3p hsa-miR-4295 hsa-miR-454-3p hsa-miR-431-5p hsa-miR-29a-5p hsa-miR-181b-3p hsa-miR-3666 hsa-miR-301a-3p hsa-miR-130a-3p
